microRNA set: GO0030127 copii vesicle coat
Species: Mus musculus
Database: miEAA, miRWalk GO mature

microRNAs (4):
mmu-miR-15a-5p, mmu-miR-340-5p, mmu-miR-425-5p, mmu-miR-758-3p
